microRNA set: NONMMUG035501
Species: Mus musculus
Database: miEAA, NPInter mature

microRNAs (2):
mmu-miR-200c-3p, mmu-miR-429-3p
